Compound: lanatoside C
Species: Homo sapiens
Database: DSigDB
Evidence: PubChem bioassay activity

Targets (23):
- MC4R (melanocortin 4 receptor)
- SMAD3 (SMAD family member 3): Potency 1.4125 uM
- TDP1 (tyrosyl-DNA phosphodiesterase 1): Potency 0.631 uM; Potency 0.6513 uM; Potency 1.0 uM; Potency 1.2995 uM
- PAX8 (paired box 8): AC50_uM 0.801 uM
- NR5A2 (nuclear receptor subfamily 5 group A member 2)
- OPRD1 (opioid receptor delta 1)
- HTR5A (5-hydroxytryptamine receptor 5A)
- AR (androgen receptor): Potency 0.3011 uM; AR Potency (uM) 0.980846 uM
- NCOA2 (nuclear receptor coactivator 2)
- NCOA3 (nuclear receptor coactivator 3)
- NR2F2 (nuclear receptor subfamily 2 group F member 2)
- NCOA1 (nuclear receptor coactivator 1)
- NFE2L2 (NFE2 like bZIP transcription factor 2): Potency 0.13 uM; Potency 0.1636 uM; Potency 0.206 uM
- MITF (melanocyte inducing transcription factor)
- NR5A1 (nuclear receptor subfamily 5 group A member 1)
- OPRM1 (opioid receptor mu 1)
- IL1B (interleukin 1 beta)
- IDH1 (isocitrate dehydrogenase (NADP(+)) 1): Potency 0.3663 uM
- GMNN (geminin DNA replication inhibitor): Potency 0.1836 uM; Potency 1.8356 uM
- CFTR (CF transmembrane conductance regulator)
- TNFRSF10B (TNF receptor superfamily member 10b)
- STK33 (serine/threonine kinase 33)
- EPAS1 (endothelial PAS domain protein 1)
